# purine ntp-dependent helicase activity

Organism: Homo sapiens
Source: Harmonizome dataset GO Molecular Function Annotations 2015
Set type: molecular function

Catalysis of the reaction: purine NTP + H2O = purine NDP + phosphate, to drive the unwinding of a DNA or RNA helix. (Gene Ontology, GO_0070035)

Genes (72):
ASCC3, BLM, BRIP1, CHD1, CHD1L, CHD2, CHD3, CHD4, CHD5, CHD6, DDX1, DDX11, DDX18, DDX20, DDX21, DDX23, DDX25, DDX39B, DDX3X, DDX43, DDX5, DDX54, DDX56, DHX15, DHX16,
DHX29, DHX30, DHX32, DHX33, DHX34, DHX35, DHX36, DHX37, DHX38, DHX40, DHX57, DHX8, DHX9, DQX1, EIF4A3, ERCC2, ERCC3, ERCC6L2, FBH1, G3BP1, GTF2F2, GTF2H4, HELB, IGHMBP2, MCM4,
MCM6, MCM7, MOV10L1, MRE11, NBN, PIF1, RAD50, RECQL, RECQL4, RECQL5, RTEL1, RUVBL2, SKIC2, SNRNP200, SUPV3L1, TDRD9, TTF2, UPF1, WRN, XRCC5, XRCC6, YTHDC2

Link: http://amigo.geneontology.org/amigo/term/GO:0070035
